Organism: Homo sapiens
Source: Enrichr library CellMarker 2024
Set type: marker genes of a cell type
Resource: http://bio-bigdata.hrbmu.edu.cn/CellMarker/

Genes (14):
- CASK (calcium/calmodulin dependent serine protein kinase)
- CD14 (CD14 molecule)
- CD1C (CD1c molecule)
- CD2 (CD2 molecule)
- CD33 (CD33 molecule)
- CEACAM8 (CEA cell adhesion molecule 8)
- CLEC12A (C-type lectin domain family 12 member A)
- FCGR3A (Fc gamma receptor IIIa)
- FUT4 (fucosyltransferase 4)
- GATA1 (GATA binding protein 1)
- IL3RA (interleukin 3 receptor subunit alpha)
- LYZ (lysozyme)
- NFE2 (nuclear factor, erythroid 2)
- PTPRC (protein tyrosine phosphatase receptor type C)

Gene list: Myeloid Cell Peripheral Blood Human
